# Abnormal Glutamate-Mediated Receptor Currents MP:0002886

Organism: Mus musculus
Source: Enrichr library MGI Mammalian Phenotype Level 4 2024
Set type: genes associated with a phenotype
Resource: http://www.informatics.jax.org/

Genes (18):
- Cacng8 (calcium channel, voltage-dependent, gamma subunit 8)
- Clstn1 (calsyntenin 1)
- Dhcr7 (7-dehydrocholesterol reductase)
- Dlg4 (discs large MAGUK scaffold protein 4)
- Efna3 (ephrin A3)
- Gnaq (guanine nucleotide binding protein, alpha q polypeptide)
- Grik1 (glutamate receptor, ionotropic, kainate 1)
- Grik2 (glutamate receptor, ionotropic, kainate 2 (beta 2))
- Grin1 (glutamate receptor, ionotropic, NMDA1 (zeta 1))
- Lgi1 (leucine-rich repeat LGI family, member 1)
- Lzts1 (leucine zipper, putative tumor suppressor 1)
- Nlgn3 (neuroligin 3)
- Pip5k1c (phosphatidylinositol-4-phosphate 5-kinase, type 1 gamma)
- Pten (phosphatase and tensin homolog)
- Shank3 (SH3 and multiple ankyrin repeat domains 3)
- Syngap1 (synaptic Ras GTPase activating protein 1 homolog (rat))
- Tnfrsf1a (tumor necrosis factor receptor superfamily, member 1a)
- Tnfrsf1b (tumor necrosis factor receptor superfamily, member 1b)
